# NKX6-2 (NK6 homeobox 2)

Organism: Homo sapiens
Source: ChEA3 tissue library, prostate
Content: genes co-expressed with the factor in samples of this tissue

Co-expressed genes (300):
RSU1P2, AC129778.2, RPL13, XX-CR54.1, THTPA, SPECC1L-ADORA2A, SPAAR, TTC36, TMEM191C, MYLK4, HAUS5, PIGBOS1, RPL13AP6, ANKRD20A17P, OR7E14P, RP11-10G12.2, OGFOD2, PHKG1, U47924.6, ST13P15, POLD4, DLEC1, RP11-1305N21.3, CD72, PTGDR2,
RPL23AP57, RP11-542C16.2, SPDYE7P, RPL21P122, RPL5P9, MMP24, MESD, RP11-130L8.3, SHC1P2, BCDIN3D, MGC2752, RPL12P12, RMND5B, RP11-692M12.5, SUN3, RP11-315D16.2, JMJD8, SH2D7, RP11-290O12.1, PHKG2, RP4-785G19.2, RP11-734E19.1, DEGS2, YWHAEP1, GS1-309P15.4,
BRICD5, CCDC74BP1, DND1, HMGB1P1, RP11-48B14.1, SRPK2P1, FAM133DP, RSPH9, GFER, RP11-345J4.5, ST13P2, MTND4P30, DGCR6, SLA2, DHRS7B, NR1I3, SIX3, SMDT1, PTRH1, PPP1R27, B3GNT4, ANKRD19P, RP11-983G14.3, CTC-479C5.12, RP1-296G17.3,
HMGB1P5, DGAT1, RPS8P10, FUZ, FOXH1, RP11-36C20.1, DUSP19, RPSAP75, DNAJC17, PRMT2IP, LILRA5, DPP6, P2RY11, AC008686.1, ITFG2, DNASE2, NPM1P4, YBX1P1, GP1BB, ZNF257, GINS2, METRN, GBP1P1, RP11-23E10.4, AIPL1,
CTC-484M2.1, CTU1, PSMD10P2, RP11-480O10.2, CSTL1, FAM110A, DNAJB12, RPL12P42, THOC2, EMILIN3, DBIL5P, RPL23AP38, BRD7P2, RP11-90O23.1, RP11-354K4.1, LL0XNC01-131B10.2, ZNF385C, ARID3A, RAD9A, RP11-356M20.2, CCDC34, RP11-93O17.2, RP11-434D2.9, IFT122, CABP7,
RPL5P24, TBCAP3, AC004953.1, FOXP3, RPL5P12, RNASEK-C17orf49, PPP1R14D, HMGN1P38, CCL15, TMEM223, RPL12P13, RPL13AP3, RP11-24B13.2, CTD-2192J16.22, RP11-3B12.4, Z97634.3, CRLF2, EIF5AL1, RP11-234N17.1, GAGE1, SLC39A4, KRT42P, BP-2189O9.2, FAM221B, RPL12P27,
C17orf67, AC111200.2, GABBR2, SUPT4H1, ZNF600, SLC37A4, SLC49A3, SLC25A48, LSMEM2, GOLGA6L5P, FRG1FP, TEKT3, CIMIP2A, RP11-820K3.2, AC091492.2, AC009950.1, RPL23AP52, RPF2, TMEM239, RP11-113I24.1, CCDC174, PLD5, RP11-54D18.4, AL354828.1, MRGBP,
AD000671.6, HOXB7, PURA, C14orf93, LYPD4, SHCBP1L, PIPSL, COG7, ZNF414, PPM1N, SIGLEC14, GCC1, DALRD3, MISFA, RP5-928E24.4, EIF2S2P2, QTGAL, KNOP1, SLC60A2P1, PDILT, MYL10, CCDC107, LRRC74BNL, RP11-701I24.1, AAMDC,
CTC-260F20.3, ERCC4, RAD52, KRTAP5-4, MIEN1, ARHGAP19-SLIT1, TM7SF2, FIMP1, SNRNP35, ST13P3, COA8, TREX2, ZNF526, RP11-804M7.1, PTMAP1, MNS1, TEN1-CDK3, CMTM2, SIL1, HMGN1P37, FUT2BP, SLC13A1, RPGRIP1, CWF19L2, RAB13,
MIXL1, RP11-691N7.6, OR8B6P, KLLN, SLC5A2, SRP54-AS1, COPS6, RP11-12A20.7, CHST5, MMAB, NPB, KB-1027C11.4, RPL23AP31, SYT14, BNIP3P1, CTD-2090I13.3, SLC2A4, LIN7B, RP11-443I9.1, RPS11P6, DNAAF4, ARL14EP, GGTA2P, RPS26, NENF,
NAP1L6P, VDAC1P8, SLC4A1APP1, GPATCH1, MXD3, CHCHD5, CMB9-22P13.1, RP11-497H16.7, ZNF90, RP11-1081M5.3, PTGIR, HMGN1P14, NQO2, RWDD4P2, SLC16A12, PIGM, ODAPH, RASA4B, BAIAP3, RP11-29H23.5, TTLL2, STK16, USP27X, TYW2, TIMM50,
NDUFS6, KCTD19, C6orf47, EIF2S2P4, FAM78A, ENOX2, ECE2, ANKRD16, MGMT, ZNF90P3, AC007192.4, ZFP92, EPN3, PHACTR1, ALKBH4, SLC7A9, CTD-2026D20.3, GRM3, HOATZ, EIF5B, AC000095.12, RP11-628J14.1, SNRNP48, HDDC2, AC005281.1
